Gene set: Abnormal Hindlimb Zeugopod Morphology MP:0003857
Species: Mus musculus
Database: Enrichr library MGI Mammalian Phenotype Level 4 2024
Set type: genes associated with a phenotype
Resource: http://www.informatics.jax.org/

Genes (10):
Fstl1, Hoxa11, Prrx1, Rab23, Ror2, Shh, Tbx3, Vps25, Xylt1, Zbtb16
